Transcription factor: SON (SON DNA and RNA binding protein)
Species: Homo sapiens
Database: ChEA3, ARCHS4 co-expression library
Content: the 300 genes whose expression follows the factor's most closely across public RNA-seq samples

Co-expressed genes (300):
KRTAP20-1, KRTAP22-1, SLC6A6P1, RPL12P9, KRTAP19-8, KRTAP19-11P, MRPL51P2, PPP1R2P2, RNGTTP1, CYCSP41, KRTAP22-2, KRTAP27-1, KRTAP20-4, KRTAP8-2P, KRTAP6-1, KRTAP13-6P, RPL18AP2, KRTAP19-6, FDX1P2, SLC25A15P4, KRTAP21-2, METTL21AP1, USP25, KRTAP20-2, TRAPPC10,
SLC41A1, CHODL, ZNF299P, MTND6P21, KRTAP19-7, PDXK, KRTAP20-3, DYRK1A, FBXW11P1, RPL37P4, SNX19P1, RNF6P1, KRTAP21-3, SLC5A3, TSPEAR, RBPMSLP, DSCR8, MAPK6P2, TCP10L, PCBP2P1, THUMPD1P1, MTCYBP21, UBR5, TUBAP1, TCP10L2,
RPS26P5, TCP10L3, KCNE2, KRTAP6-3, MSANTD2P1, URB1, LLPHP2, RIMKLBP1, LCA5L, PCNT, SSR4P1, KRTAP13-1, RELL1, KRTAP21-1, DPRXP5, BACH1, HSF2BP, SMG1, VDAC2P1, MTND5P1, TIMM9P2, JOSD1, EP300, SRRM2, SFPQ,
SPEN, DSTNP1, ZBTB21, UBR4, PRRC2C, BPTF, ARID1A, DIP2A, BRWD1, PWP2, KMT2A, NUFIP2, KMT2D, PAXBP1, HUWE1, TRRAP, RRP1B, WNK1, RPL34P3, UMODL1, U2SURP, DDX17, PRPF8, RPS20P1, GAPDHP16,
CDK12, NSD1, POU5F1B, SETD5, DONSON, LARP7, TPR, GPX4, YLPM1, MACF1, CREBBP, USF1P1, POM121L4P, NWD1, SRRM1, EP400, PRKDC, AGPAT3, NBPF8, MCM3AP, LOC102723475, HNRNPU, RBM25, EIF5B, MORC3,
ITSN1, SRCAP, DDX6, SEC62, LTN1, KMT2C, ZNF609, PRRC2B, USP16, BTF3P6, ANKRD11, GOLGA8DP, NIPBL, EIF3A, BOD1L1, HNRNPA3, MT-ATP8, FCHSD1, BAZ1B, KRTAP6-2, KPNB1, KRTAP19-10P, BAZ2A, SMG1P1, COPE,
SMARCC1, PPP1R2P4, MDN1, FUS, MED13L, PCBP3, ZCWPW2, UBE2G2, HMGN1P2, SYNJ1, HCFC1, NEK4P1, RAD23BP3, SEC16A, AP2S1, KRTAP26-1, ILF3, SCAF4, KAT6A, TPTE, IRGC, SETD4, POTED, CHD4, ANKRD17,
RHOC, POM121L1P, LARP1, NUP153, CNOT1, CXADRP2, ARID1B, MSI2, ATP5MFP1, EIF3FP1, SRSF11, YBEY, KDM2A, DHFR, OAZ1, POLE, LMAN2, POFUT2, GET3, BCLAF1, MYDGF, TAX1BP3, BIRC6, LAMTOR1, CHD6,
ACIN1, CFL1, SF1, MED13, WAC, PKNOX1, DNAJC28, UQCRC1, SUGP2, GATAD2B, SNX33P1, PTMA, PNISR, CELF1, TCF20, NKTR, TRAPPC1, POGZ, TRA2B, KNOP1, SP1, SNRNP200, NFAT5, H3-4, USP7,
SLC25A15P5, NAPA, BCOR, AUTS2, PRP4K, TNRC6B, PPP4C, SMC4, JAM2, PRR14L, TCOF1, RPS27, OGT, ATM, HERC2, XPO1, JMJD1C, NR2C2, ADRM1, QSER1, TSPO, RBBP6, SFSWAP, TAF1, EIF6,
TEKT4, BCAP31, BDP1, GOLGB1, ASXL2, KRTAP7-1, PRPF40A, ARF5, MLF2, ROCK1, CHD2, SOX2, ACTL9, PHIP, DOP1B, UTRN, TWF2, GPX1, TRIP12, H2BC2P, POLR2J3, NSD2, TALDO1, PRDM15, PRDX5,
SMC1A, PPP1CA, RBM33, NCAM2, WDR26, USP34, TACC1, RPL34, KRTAP13-5P, LUC7L2, CHD8, CHCHD2, JARID2, AURKAIP1, ICE1, MDC1, HECTD4, BRD2, TAOK1, ATP6V0B, WBP2, DSCR4, SCAF8, SNX19P3, POM121L8P
